GO term: tRNA (cytidine(32)-2'-O-ribose)-methyltransferase activity
Species: Candida parapsilosis CDC317
Database: Gene Ontology annotations
Description: Catalysis of the reaction: cytidine(32) in tRNA + S-adenosyl-L-methionine = 2'-O-methylcytidine(32) in tRNA + S-adenosyl-L-homocysteine + H+.
Identifier: GO:0106339
Synonyms: tRNA (cytidine 32-2'-O)-methyltransferase activity; tRNA (cytidine(32)-2'-O)-methyltransferase activity
Parent terms: is a tRNA (cytidine) methyltransferase activity
Aspect: molecular function
Evidence codes: IEA electronic annotation

Genes annotated directly (1):
- CPAR2_807780 (tRNA methyltransferase): enables, IEA
